# Ventricular septal hypertrophy

Organism: Homo sapiens
Source: DisGeNET, all sources
Class: Disease or Syndrome

Score 0.1 to 0.3 (6):
- GLA (galactosidase alpha)
- GYG1 (glycogenin 1)
- MYBPC3 (myosin binding protein C3)
- MYL2 (myosin light chain 2)
- SYNE1 (spectrin repeat containing nuclear envelope protein 1)
- BSCL2 (BSCL2 lipid droplet biogenesis associated, seipin)

Score below 0.1, mostly text-mined (2):
- FXN (frataxin)
- MYL3 (myosin light chain 3)

UMLS: C0344955
